Gene set: rp2
Species: Danio rerio
Database: FishEnrichr library GO Biological Process 2018
Set type: genes annotated to a Gene Ontology biological process

Genes (28):
- whrna (whirlin a)
- lingo1b (leucine rich repeat and Ig domain containing 1b)
- ush1c (Usher syndrome 1C)
- ewsr1b (EWS RNA-binding protein 1b)
- tenm4 (teneurin transmembrane protein 4)
- LOC100001114 (LOC100001114)
- cdnf (cerebral dopamine neurotrophic factor)
- mib1 (MIB E3 ubiquitin protein ligase 1)
- whrnb (whirlin b)
- tenm3 (teneurin transmembrane protein 3)
- gpm6bb (glycoprotein M6Bb)
- dlc (deltaC)
- rab13 (RAB13, member RAS oncogene family)
- gpm6ba (glycoprotein M6Ba)
- tenm1 (teneurin transmembrane protein 1)
- neurod1 (neuronal differentiation 1)
- arxa (aristaless related homeobox a)
- ppp1r9a (protein phosphatase 1, regulatory subunit 9A)
- eftud2 (elongation factor Tu GTP binding domain containing 2)
- stat3 (signal transducer and activator of transcription 3 (acute-phase response factor))
- ewsr1a (EWS RNA binding protein 1a)
- slc44a4 (solute carrier family 44 member 4)
- prickle1a (prickle homolog 1a)
- skilb (SKI-like proto-oncogene b)
- skila (SKI-like proto-oncogene a)
- rp1
- dusp26 (dual specificity phosphatase 26)
- atp6v0d1 (ATPase H+ transporting V0 subunit d1)
